Gene set: RNPS1
Species: Homo sapiens
Database: Enrichr library huMAP
Set type: proteins that physically interact with the named protein or belong to its complex
Resource: http://proteincomplexes.org/

Genes (18):
- RBM39 (RNA binding motif protein 39)
- GPATCH8 (G-patch domain containing 8)
- PNN (pinin, desmosome associated protein)
- SAP18 (Sin3A associated protein 18)
- SRSF7 (serine and arginine rich splicing factor 7)
- LOC102724594 (U2 small nuclear RNA auxiliary factor 1 like 5)
- SNRNP70 (small nuclear ribonucleoprotein U1 subunit 70)
- SRSF4 (serine and arginine rich splicing factor 4)
- SRRM2 (serine/arginine repetitive matrix 2)
- TRA2B (transformer 2 beta homolog)
- SRSF11 (serine and arginine rich splicing factor 11)
- ACIN1 (apoptotic chromatin condensation inducer 1)
- SRSF6 (serine and arginine rich splicing factor 6)
- PPIG (peptidylprolyl isomerase G)
- THRAP3 (thyroid hormone receptor associated protein 3)
- DDX46 (DEAD-box helicase 46)
- LUC7L (LUC7 like)
- ZRANB2 (zinc finger RANBP2-type containing 2)
